# sumo-dependent protein binding (GO:0140037)

Organism: Homo sapiens
Source: miEAA, GO Annotations indirect mature

microRNAs (5):
- hsa-miR-21-5p
- hsa-miR-222-3p
- hsa-miR-335-5p
- hsa-miR-378a-3p
- hsa-miR-423-3p
